RP11-54O7.3
Homo sapiens, miEAA, NPInter mature

microRNAs (43):
hsa-miR-106a-3p, hsa-miR-1197, hsa-miR-125a-3p, hsa-miR-1306-3p, hsa-miR-133b, hsa-miR-138-2-3p, hsa-miR-151a-3p, hsa-miR-152-3p, hsa-miR-15b-5p, hsa-miR-16-1-3p, hsa-miR-188-3p, hsa-miR-192-3p, hsa-miR-195-3p, hsa-miR-199a-5p, hsa-miR-199b-5p, hsa-miR-215-5p, hsa-miR-25-3p, hsa-miR-27b-3p, hsa-miR-28-3p, hsa-miR-296-3p, hsa-miR-3184-3p, hsa-miR-346, hsa-miR-34a-3p, hsa-miR-367-3p, hsa-miR-370-3p,
hsa-miR-373-3p, hsa-miR-423-5p, hsa-miR-424-5p, hsa-miR-431-5p, hsa-miR-485-3p, hsa-miR-495-3p, hsa-miR-497-3p, hsa-miR-500b-5p, hsa-miR-503-3p, hsa-miR-520f-3p, hsa-miR-532-3p, hsa-miR-551a, hsa-miR-5688, hsa-miR-670-5p, hsa-miR-6866-3p, hsa-miR-6884-5p, hsa-miR-6893-3p, hsa-miR-760
